# ASPC1-pancreas

Organism: Homo sapiens
Source: Enrichr library Achilles fitness
Set type: genes whose shRNA knockdown changes the fitness of a cancer cell line more than in other lines
Resource: http://www.broadinstitute.org/achilles

Fitness increased (71):
PRDM4, APOA5, NFRKB, DAP, METTL14, SCNN1G, MYH7, SLC25A12, CAMK1D, SEMA5A, DSCAM, SNRPD1, CDS1, MTRR, DDX21, LRP3, ATP6V1B1, PLEKHG3, CRACR2A, RNF7, IL1B, PMS2, RAD17, SCN11A, ZNF521,
PEX1, EHMT2, TRRAP, HIBADH, NEK1, PON2, RNF212, CNGA3, SIX6, ZFP36L2, ENTPD3, EPB41, SPTAN1, BTG2, TCEA1, CYP2R1, MCHR2, PPP2CA, LRRFIP2, ZEB2, POP5, AP3M2, CTR9, HTR2B, PDCD1,
HSPA8, IGF2R, STARD8, SLC6A9, SRPRA, DCSTAMP, FOXK2, ITGA4, PTBP3, GZMH, CAND1, ITGA2B, HLA-DRB5, AGBL3, CAD, PPP2R3A, TRPM6, PNPT1, SLC37A2, UNKL, SEM1

Fitness decreased (124):
- GUSBP9 (GUSB pseudogene 9)
- AHCTF1 (AT-hook containing transcription factor 1)
- ARHGAP20 (Rho GTPase activating protein 20)
- NUTF2 (nuclear transport factor 2)
- LOC100653061
- SMA4
- LCN15 (lipocalin 15)
- RYR2 (ryanodine receptor 2)
- MED1 (mediator complex subunit 1)
- OR1N2 (olfactory receptor family 1 subfamily N member 2)
- BCL2L1 (BCL2 like 1)
- FADS6 (fatty acid desaturase 6)
- HNF1A (HNF1 homeobox A)
- UBL4B (ubiquitin like 4B)
- ZNF211 (zinc finger protein 211)
- GYS2 (glycogen synthase 2)
- CDH3 (cadherin 3)
- NDUFB2 (NADH:ubiquinone oxidoreductase subunit B2)
- SRP19 (signal recognition particle 19)
- MBNL1 (muscleblind like splicing regulator 1)
- AP2S1 (adaptor related protein complex 2 subunit sigma 1)
- ZNF573 (zinc finger protein 573)
- ENPP2 (ectonucleotide pyrophosphatase/phosphodiesterase 2)
- LTB4R (leukotriene B4 receptor)
- MAN1A1 (mannosidase alpha class 1A member 1)
- KCTD3 (potassium channel tetramerization domain containing 3)
- SPATS2L (spermatogenesis associated serine rich 2 like)
- FCRLA (Fc receptor like A)
- SCAP (SREBF chaperone)
- ZBTB22 (zinc finger and BTB domain containing 22)
- SRPRB (SRP receptor subunit beta)
- OPN1LW (opsin 1, long wave sensitive)
- IL6R (interleukin 6 receptor)
- SLC5A9 (solute carrier family 5 member 9)
- TFRC (transferrin receptor)
- LIMD1 (LIM domain containing 1)
- ABCB7 (ATP binding cassette subfamily B member 7)
- RNF17 (ring finger protein 17)
- POMC (proopiomelanocortin)
- ICAM4 (intercellular adhesion molecule 4 (Landsteiner-Wiener blood group))
- MED9 (mediator complex subunit 9)
- MAX (MYC associated transcriptional regulator X)
- EXOSC4 (exosome component 4)
- CD320 (CD320 molecule)
- PSMC5 (proteasome 26S subunit, ATPase 5)
- ABCB11 (ATP binding cassette subfamily B member 11)
- EIF2B3 (eukaryotic translation initiation factor 2B subunit gamma)
- STRN (striatin)
- COPB2 (coat protein complex I subunit beta 2)
- POLR2B (RNA polymerase II subunit B)
- PIK3CA (phosphatidylinositol-4,5-bisphosphate 3-kinase catalytic subunit alpha)
- DOCK5 (dedicator of cytokinesis 5)
- PSMD12 (proteasome 26S subunit, non-ATPase 12)
- OTX2 (orthodenticle homeobox 2)
- MED28 (mediator complex subunit 28)
- RAB33A (RAB33A, member RAS oncogene family)
- TUSC3 (tumor suppressor candidate 3)
- MGAT2 (alpha-1,6-mannosyl-glycoprotein 2-beta-N-acetylglucosaminyltransferase)
- NUP205 (nucleoporin 205)
- PSMC4 (proteasome 26S subunit, ATPase 4)
- TCN2 (transcobalamin 2)
- RGS9 (regulator of G protein signaling 9)
- TMED7 (transmembrane p24 trafficking protein 7)
- UGT1A4 (UDP glucuronosyltransferase family 1 member A4)
- PRPF38B (pre-mRNA processing factor 38B)
- AFF1 (ALF transcription elongation factor 1)
- ATRX (ATRX chromatin remodeler)
- GPR143 (G protein-coupled receptor 143)
- GRIA2 (glutamate ionotropic receptor AMPA type subunit 2)
- RAB21 (RAB21, member RAS oncogene family)
- GUSBP2 (GUSB pseudogene 2)
- ULBP3 (UL16 binding protein 3)
- API5 (apoptosis inhibitor 5)
- UGT1A5 (UDP glucuronosyltransferase family 1 member A5)
- EIF4A3 (eukaryotic translation initiation factor 4A3)
- PCDHGA5 (protocadherin gamma subfamily A, 5)
- IKZF2 (IKAROS family zinc finger 2)
- NUP153 (nucleoporin 153)
- PAK2 (p21 (RAC1) activated kinase 2)
- PCDHB4 (protocadherin beta 4)
- HMOX2 (heme oxygenase 2)
- PLA2G6 (phospholipase A2 group VI)
- GAD2 (glutamate decarboxylase 2)
- COG2 (component of oligomeric golgi complex 2)
- GPN3 (GPN-loop GTPase 3)
- PPP1R1A (protein phosphatase 1 regulatory inhibitor subunit 1A)
- RASGEF1C (RasGEF domain family member 1C)
- GTF3A (general transcription factor IIIA)
- MASTL (microtubule associated serine/threonine kinase like)
- ENSA (endosulfine alpha)
- TAS2R45 (taste 2 receptor member 45)
- CIAO1 (cytosolic iron-sulfur assembly component 1)
- PSMD11 (proteasome 26S subunit, non-ATPase 11)
- PNP (purine nucleoside phosphorylase)
- GLE1 (GLE1 RNA export mediator)
- GUSBP15 (GUSB pseudogene 15)
- OR2T4 (olfactory receptor family 2 subfamily T member 4)
- EIF2B1 (eukaryotic translation initiation factor 2B subunit alpha)
- CTNNB1 (catenin beta 1)
- GUSBP3 (GUSB pseudogene 3)
- KRTAP23-1 (keratin associated protein 23-1)
- SLC13A1 (solute carrier family 13 member 1)
- PSEN1 (presenilin 1)
- KDM3A (lysine demethylase 3A)
- ATP6V1B2 (ATPase H+ transporting V1 subunit B2)
- PLXNA3 (plexin A3)
- CENPU (centromere protein U)
- COPE (coat protein complex I subunit epsilon)
- TOPBP1 (DNA topoisomerase II binding protein 1)
- ACO1 (aconitase 1)
- ADGRE2 (adhesion G protein-coupled receptor E2)
- ESRRA (estrogen related receptor alpha)
- NAT8B (N-acetyltransferase 8B (putative, gene/pseudogene))
- URI1 (URI1 prefoldin like chaperone)
- FERMT1 (FERM domain containing kindlin 1)
- CACNA2D4 (calcium voltage-gated channel auxiliary subunit alpha2delta 4)
- SYT13 (synaptotagmin 13)
- NIN (ninein)
- RPAP1 (RNA polymerase II associated protein 1)
- PFAS (phosphoribosylformylglycinamidine synthase)
- BIRC5 (baculoviral IAP repeat containing 5)
- IFI30 (IFI30 lysosomal thiol reductase)
- ADSL (adenylosuccinate lyase)
- SUZ12 (SUZ12 polycomb repressive complex 2 subunit)
